establishment of endothelial intestinal barrier (GO:0090557)
Rattus norvegicus, miEAA, GO Annotations indirect mature

microRNAs (2):
rno-miR-122-5p, rno-miR-221-5p
